Gene set: Postoperative Hemorrhage
Species: Homo sapiens
Database: Harmonizome dataset CTD Gene-Disease Associations
Link: http://ctdbase.org/detail.go?type=disease&acc=MESH:D019106
Set type: disease
Association: gene-disease associations by manual literature curation
Measurement: association by literature curation

Genes (10):
CYP2C19, CYP2C9, MPO, TNF, IFNG, F2, CXCL8, CAT, CASP3, UGT1A1
